p75NTR signals via NF-kB
Homo sapiens, miEAA, miRPathDB Reactome mature

microRNAs (14):
- hsa-miR-130a-3p
- hsa-miR-146a-5p
- hsa-miR-146b-5p
- hsa-miR-301a-3p
- hsa-miR-301b-3p
- hsa-miR-3666
- hsa-miR-4295
- hsa-miR-454-3p
- hsa-miR-488-3p
- hsa-miR-653-5p
- hsa-miR-6716-5p
- hsa-miR-6730-5p
- hsa-miR-6745
- hsa-miR-877-5p
